Organism: Saccharomyces cerevisiae S288C
Source: Saccharomyces Genome Database phenotype annotations

Genes whose perturbation gives this phenotype (36):
- RAD54 (DNA-dependent ATPase RAD54): null, homozygous diploid, systematic mutation set PMID:24360837
- RAD55 (putative DNA-dependent ATPase RAD55): null, homozygous diploid, systematic mutation set PMID:24360837
- PET9 (ADP/ATP carrier protein PET9): null, heterozygous diploid, systematic mutation set PMID:24360837
- ATP1 (F1F0 ATP synthase subunit alpha): null, heterozygous diploid, systematic mutation set PMID:24360837
- GEP4 (phosphatidylglycerophosphatase): null, classical genetics PMID:20485265
- YME1 (i-AAA protease YME1): null, heterozygous diploid, systematic mutation set PMID:24360837
- MUD1 (Mud1p): null, heterozygous diploid, systematic mutation set PMID:24360837
- MSH2 (mismatch repair ATPase MSH2): null, heterozygous diploid, systematic mutation set PMID:24360837
- SFP1 (zinc-coordinating transcription factor SFP1): null, classical genetics PMID:16467477
- ISC1 (inositol phosphosphingolipid phospholipase): null, classical genetics PMID:17880915
- YBL100C: null, heterozygous diploid, systematic mutation set PMID:24360837
- WHI3 (mRNA-binding protein WHI3): null, heterozygous diploid, systematic mutation set PMID:24360837
- MMS4 (Mms4p): null, homozygous diploid, systematic mutation set PMID:24360837
- YIL067C (uncharacterized protein): null, homozygous diploid, systematic mutation set PMID:24360837
- SAS4 (Sas4p): null, homozygous diploid, systematic mutation set PMID:24360837
- ERV1 (flavin-linked sulfhydryl oxidase): conditional, classical genetics, phenotype exacerbated under anaerobic conditions PMID:17972915; conditional, classical genetics PMID:17972915
- MFT1 (Mft1p): null, homozygous diploid, systematic mutation set PMID:24360837
- RED1 (Red1p): null, classical genetics PMID:16467477
- RAD52 (recombinase RAD52): null, homozygous diploid, systematic mutation set PMID:24360837
- DMO1 (Dmo1p): null, heterozygous diploid, systematic mutation set PMID:24360837
- ATP2 (F1F0 ATP synthase subunit beta): null, heterozygous diploid, systematic mutation set PMID:24360837
- MNP1 (mitochondrial 54S ribosomal protein bL12m MNP1): null, heterozygous diploid, systematic mutation set PMID:24360837
- RAD57 (putative DNA-dependent ATPase RAD57): null, homozygous diploid, systematic mutation set PMID:24360837
- MDM20 (Mdm20p): null, classical genetics PMID:16467477
- SGE1 (Sge1p): null, homozygous diploid, systematic mutation set PMID:24360837
- NAT3 (peptide alpha-N-acetyltransferase complex B subunit NAT3): null, classical genetics PMID:16467477
- THP2 (Thp2p): null, homozygous diploid, systematic mutation set PMID:24360837
- NNF2 (Nnf2p): null, classical genetics PMID:16467477
- YGL069C: null, heterozygous diploid, systematic mutation set PMID:24360837
- RPM2 (ribonuclease P): null, heterozygous diploid, systematic mutation set PMID:24360837
- ATP16 (F1F0 ATP synthase subunit delta): null, heterozygous diploid, systematic mutation set PMID:24360837
- CRD1 (cardiolipin synthase): null, classical genetics, phenotype is exacerbated at 37 deg C PMID:25843549
- MIA40 (Mia40p): null, heterozygous diploid, systematic mutation set PMID:24360837
- TIM22 (translocation channel protein TIM22): null, heterozygous diploid, systematic mutation set PMID:24360837; reduction of function, classical genetics PMID:32591483
- YPR197C: null, homozygous diploid, systematic mutation set PMID:24360837
- YNL140C (uncharacterized protein): null, homozygous diploid, systematic mutation set PMID:24360837

Phenotype: resistance to chemicals: decreased (ethidium bromide)
Parent terms: is a resistance to chemicals: decreased
